# ATF1-ATF4 transcription factor complex (GO:1990590)

Organism: Homo sapiens
Source: miEAA, GO Annotations indirect mature

microRNAs (9):
- hsa-miR-1283
- hsa-miR-182-5p
- hsa-miR-192-5p
- hsa-miR-196b-5p
- hsa-miR-214-3p
- hsa-miR-215-5p
- hsa-miR-23a-5p
- hsa-miR-30a-5p
- hsa-miR-342-3p
